# ME3 (malic enzyme 3) (part 2 of 7)

Organism: Homo sapiens
Source: GTRD 20.06
Method: at least one ChIP-seq meta-cluster of the factor in the promoter, -1000 to +100 bp from the transcription start site

Bound genes, continued:
ENTPD3, PPARD, TSPAN13, MALT1-AS1, RUVBL1, YIPF4, FBXL14, NAGA, SLF1, ENSG00000249673, AC025766.1, AC009511.2, RNFT2, STARD3, SHFL, ITPK1, ANAPC5, MTHFD1L, MTUS1, TMEM200A, GDPD5, ETV4, LOC102724087, HIC1, ABHD6,
RPS21, INTS15, TRIM24, SNORD105, LINC00960, COL4A4, TCF7L1, MMP11, AC067930.1, UBE2I, SPATA9, RASGRF1, PCDHA3, MIR3650, ENSG00000231584, MC5R, ITPRIP, MGMT, ENSG00000272894, ZHX3, SCG3, STX16-NPEPL1, AC024575.1, ZNF346, AL445685.1,
AC067750.1, RASAL2-AS1, AP2A1, ENSG00000174840, SLF2, NUP155, LOC124905119, MROH1, BCL2L12, PCDHAC2, ZNF718, ENSG00000272081, USP40, PDLIM3, EML4, POLRMT, FKBP11, KTI12, C19orf47, ARLN, PIK3CA, NFKBID, NAA30, DBX2, NMU,
NDUFAF4, HSPB8, RABGAP1L-DT, RILPL2, SPRED2, MT-ND6, WDR36, ENSG00000279673, B4GALT1, ARHGAP29, AKAP5, ENSG00000283321, ZNF775, MIATNB, TMEM231, GTF2B, CAP1, SYNE2, EIF4H, SGO1, ZNF347, SOCS3, HID1, AC073389.1, CENPM,
HCG25, AF287957.1, ENSG00000228839, AL672277.1, ENSG00000279708, OSMR, PIK3CD-AS2, ANKHD1-EIF4EBP3, PNKP, ENSG00000279161, CFAP61, NPL, PPP1R13B-DT, LURAP1L, TTLL11, FREM3, HMX2, ADARB1, DIP2B, RAB17-DT, PDE2A, SNORD28, SLK, WIPF3, ACTR3C,
ENSG00000214121, LEF1-AS1, MLX, AC011586.1, ARID4B, ENSG00000272145, ZNF205, FAUP4, HOXC8, LINC02569, CROCCP3, OCEL1, GSKIP, NBPF25P, LINC01572, COPB2-DT, FAM43A, CARMIL1, ZBTB20, LMF2, VPS37B, MMS22L, DIAPH3, MIR9-3HG, DUSP2,
DHFR2, PPP1R12A-AS1, PPARA, KIAA1671-AS1, ENSG00000151327, UBXN6, PRH1, BSN-DT, TUBG1, MTF1, COXFA4L2, TCTN2, RSU1, LARGE2, LOC102723971, DAB2IP, ACTRT3, ENSG00000228040, TRAF3IP2-AS1, IFNAR1, ADRB1, THOC1, SCARB2, CDK19, AC137630.3,
DOCK7-DT, EFCAB13, MACC1-OT1, ATP6V1G1P2, KDM7A-DT, ELMO1, STK32C, DRAM1, PBRM1, MPHOSPH10, CCDC91, ENSG00000252139, MCAT, CBARP, GCSH, SNX30, NDUFAF3, ENSG00000256030, DAXX, AC009127.1, ALDH9A1, LIPG, PSCA, MAP3K20, CNNM2,
KIF27, MZT2A, TNFSF15, AXDND1, KDM5C, LRRD1, HSD17B2, ZNF367, HDIP1, SNRNP27, RBM28, ENO4, ALKAL2, SLC35E4, SERAC1, JAK2, AL135878.1, AC008572.1, VWA7, ENSG00000226419, MTMR4, LOC124900375, CCDC93, AL354950.1, ZSCAN10,
FAM133B, SHISA2, SRPRA, ITGB6, TAX1BP1-AS1, PCDH1, DNAJB5, ZNF284, UFD1-AS1, NBPF19, CARD14, SETDB1, FAM162A, LOC105374655, CDK11B, ENSG00000232354, SP2, RABAC1, TMSB10, FCHO2, PARP12, LINC02608, ENSG00000215237, NSMCE4A, AC007285.2,
SLC24A3, RASL11B, AL662844.4, KHDRBS3, CTNNAL1, ENSG00000278013, AR, LEMD1, FRMD8, PRRC2C, FOXO4, AC012358.3, STEAP2, CAPN1, RNA5SP127, IRF5, LINC03146, IK, WIZ, AC073316.1, KIRREL1, CCDC122, CCDC66, MYC, MEA1,
ARHGEF7, BCAN-AS2, PSMD11, ENSG00000228791, SH2D4A, FKBP4, GLMP, ACVR1B, FZR1, CERCAM, GPATCH4, CNIH3-AS2, TBC1D32, AP1M2, DCUN1D3, YIPF3, NUDT10, PLCL2, PMF1-BGLAP, STX5, BUD13, LINS1, ENSG00000261553, SNHG21, ZNF224,
TMC4, TLCD4-RWDD3, ZNF341, PSMC6, ZNF512B, HOXA3, MAN2A2, LOC100131496, RNU6-223P, HMGB3P22, SNORD45A, DNA2, RPUSD3, ENSG00000203321, WFS1, ENSG00000258446, BYSL, ENSG00000267265, ACVR1C, ALPK1, H2AC16, EFCAB6, TYW3, PIN1, LOC107985101,
SPOUT1, TXLNG, SPRY4, NONO, RNASEH2A, FXYD6-FXYD2, SMAD2, GLP2R, PRKDC, NFASC, ABCB6, BTBD7, MACROD1, ENSG00000229204, TMEM210, TASP1, NAT1, RP1, ADAM9, UPRT, CASP6, TLN2, GEMIN6, GRIK1, FGF10,
SUV39H1, SPEN, ATG4B, FDX2, SAMD3, PNRC1-DT, INTS4, ENSG00000224727, TBC1D17, CTSF, P4HA3, SLC9B1, HSF2, LMBR1L, VASH1, ZFPM1, AC009229.2, JDP2, KCNH5, NOC4L, ENSG00000223791, ENSG00000280138, ENSG00000282870, ENSG00000267760, ISLR2,
PCNX1, ZNF682, ENSG00000273184, ENSG00000282278, FBXO42, RNU6-2, AL049597.2, STARD10, L3HYPDH, CHKB-CPT1B, LOC100422399, UCHL5, SMAD4, BAIAP3, LINC00587, ORC2, UBE2D3, AC024267.6, CAPSL-DT, AP3B1, MARCHF11, IRX2, TXNDC11, EPHA5, CPSF2,
MIR3193, KDM3A, IGBP1P5, ECHS1, ACIN1, PCDHGA8, HIPK1, SIDT2, MARCHF11-AS1, EIF2AK4, CACNA1E, H2AZ2, AL021026.1, SNORA44, RFESD, RERE, AGO3, PCMTD1, ZP1, ENSG00000237978, ENSG00000259943, KNDC1, ENSG00000234688, DIAPH1, PRRT1,
ARTN, CHCHD4, NRN1L, RNA5SP221, BANK1, RNF141, SCAT2, SKI, AL121768.1, AC080075.1, PBX1, AGL, BMP2, TNPO3, TSGA10, MAP4K5, FOS, DOCK1, FBXW7, PPM1M, NTM-AS3, ZNF473, CACNG8, AC010336.1, ENSG00000259843,
CCDC112, ZFTRAF1, DGCR6L, RPGRIP1L, CREB3L2, IFT22, PIP4P1, DCUN1D4, TOMM70, DERA, AC009560.1, SPIRE1, JUNB, SCFD2, ENSG00000272146, AC007405.2, ENSG00000249262, ZDHHC8BP, ENSG00000227295, ENSG00000258957, TXNRD1, EMD, ZNF235, MUTYH, TACSTD2,
ASRGL1, USP18, WLS, SLC16A13, KLF2, HEATR5A, TRABD-AS1, LOC100505985, TOX-DT, SMARCD3, TMEM129, TEP1, DNM2, USP36, UBE2D2, ENTREP1, POLR2K, CITED2, TPST2, ENSG00000228404, SBF2-AS1, ARL14EPP1, ENSG00000257159, MYD88, GNAO1-DT,
STX3, ERLIN2, ZNF433-AS1, IFI27L1, NTRK3, SLC25A51, RAB5C, GPR152, LINC00939, WASH3P, FOSL1, PLEKHM1P1, RAB19, TSEN34, CRAMP1, ZNF605, GABRG3, SCHLAP1, EVL, SAMD9, CORO1A, ARHGEF10L, RNU6-1037P, TWSG1-DT, FOCAD,
PCK2, AC048344.4, KIF25, ENSG00000267653, ENSG00000280717, SOX21-AS1, AL049796.1, RRP1B, NEMP2, PRRG2, UTP25, USP6NL-AS1, LINC01241, ENSG00000227179, NHP2, ATP5F1B, ENSG00000239911, RAB11FIP3, CYCTP, ENSG00000231441, UNC5A, ABLIM3, ENSG00000240875, DUX4L34, AC097639.1,
ZNF251, CCDC184, RNF227, NFX1, ERAP2, HLCS-AS1, OPA3, AAK1, PRDM2, ENSG00000255139, SEC61A2, ABCF2, IFNAR2, C8orf34-AS1, LAS1L, DAAM1, GAMT, DNAI3, ENSG00000258230, PKDCC, EGLN3, TCF3, TMEM220, PHYH, ENSG00000172974,
TXNDC9, PPP3CB, TYRO3, PCDHB11, HES4, TRMT9B, ENSG00000063587, RBFOX3, RPL32P3, ENSG00000233255, KLHL8, SHROOM2, GAS1, THAP10, PABIR2, AMDHD2, EAF2, BRAF, MRPL46, ATF6, CCZ1, AC026124.2, IQSEC1, ZNF792, ENSG00000246596,
OR13Z1P, CC2D1A, ENSG00000260778, OMA1, HEPH, RNY1, HAPLN1, COL21A1, PFKFB3, SYT9-AS1, FPGT-TNNI3K, STK32B, PRSS22, AL357140.2, ENSG00000260688, ERCC2, LRRC2, ARPIN, ENSG00000245322, MRPL34, ATG3, CCNH, ENSG00000248503, ZNF699, ENSG00000124224,
BCS1L, ZC3H12C, KDM5D, MLF1-DT, CASTOR1, PPP1R13B, CYP2U1, RBM39, EWSAT1, CFLAR-AS1, AKAP3, SPAG4, INKA2-AS1, SPATC1L, CTBP2, PPP2R1B, HCG15, FRMPD2, PSMD9, BLOC1S6, MAPK11, HLA-A, KIAA2013, ZDHHC5, ELMO2,
AC132825.3, FAS, UBE2M, MSI1, LAPTM4A, KLKP1, SPRTN, RNGTT, LOC105371430, ENSG00000281656, MTFR1L, HERC2P2, TIMM50, LTBR, ZBTB7B, AP001267.2, ENSG00000230695, AC005229.4, TAF1C, NDUFAF1, SC5D, LOC124903567, UVSSA, AL080276.2, CHKB,
PIAS3, HIVEP2, HSPE1-MOB4, BBS1, TSR2, B3GAT2, ISOC2, ST3GAL3, EIF1B, ERICH6-AS1, CRY1, RPL34, CMBL, EBPL, LOC107984948, ZYG11B, SRP68, LSG1, NDFIP2-AS1, MB, TSSK6, AL353622.2, ENSG00000204860, GAS6, ITGA3,
CDADC1, COPS7A, ENSG00000233225, SCLT1, ZNF692-DT, PES1, LTBP3, IGLVI-42, CCDC137, USF3, SYP-AS1, RNVU1-18, DLK2, NRSN2, ENSG00000226756, PI4K2B, AC004803.1, MED8, ZNF385A, MIR203A, HBQ1, ENSG00000279809, NRIP3-DT, C4orf33, GAS6-DT,
POLR3E, TPM1, C9orf85, RAI1, YARS2, LIPT2, UBA7, MTERF3, ENSG00000248121, KIR3DX1, LOC102724159, ZDHHC7, PARP9, GLYATL1, PIERCE2, ATXN7L1, RNU6-240P, CPNE9, ADGRV1, KBTBD6, FIRRE, ENSG00000227857, RPS20, CNOT1, YWHAH,
ARL6IP6, FAM89B, ENSG00000279747, ANAPC16, WDR47, HSF4, MOGS, MAPT-IT1, MAP1LC3B, MIR616, ANKRD62, NDUFS1, SRRM1, ATF5, AMIGO2, RALA, ARHGEF25, XKRX, CUX1, BAG4, ENSG00000242242, JHY, FAM217B, COL27A1, ZBTB3,
FEM1A, TMEM237, ENSG00000260608, ATRAID, NOL4, MTMR9, SNRPC, EEF2KMT, COG1, RN7SKP38, LINC01558, ZNF790, SYNGR2, AC009570.1, SLC9A1, SPECC1, ANKRD35, ENSG00000268163, PHLDB1, COQ2, YWHAE, AC010273.3, LONP2, CRISPLD2, MALSU1,
RNF135, SGK3, IKZF2, MMP24, RPL7AP4, STAG1-DT, ACTG1, SKIC8, C11orf91, TRAPPC6A, LYPD1, NPY1R, PNPLA2, RNA5S17, FAN1, ZNF101, PPARG, POLR1A, TMEM30A-DT, PPDPF, ARF5, PROX1, UBA3, SAP30BP, STK24,
MIR3124, ITPKA, CRTC2, WWTR1, RAP2B, FGF5, MAL2, ARID5A, USP42, NT5C1A, SNHG19, BCKDHA, KDM5B, SH3RF1, ZNF442, HYAL2, GRTP1-AS1, EOLA2-DT, ZNF324, GATAD2B, ZFAT, THAP5, CRYBG1, AL359878.1, LOC101927609,
AC055720.2, ENSG00000226644, ENSG00000251003, HMGB1, RASD2, HCG27, ZNF575, LRATD2, ANKRD42-DT, CAMLG, CEBPA-DT, UNC119, ENSG00000255104, ENSG00000251508, P4HTM, FBXW4, WASF3, RPGR, ABR, ENSG00000280440, LINC02963, FAM133GP, LMF1, MYT1, RALGPS1,
ITSN2, SULT1A1, TMEM242, AP000894.3, PLEKHM1, TPRA1, TMEM253, LINC01116, LINC01547, POLD3, USP53, DARS1-AS1, ENSG00000228350, AC005606.2, LINC01192, MKRN3, RBM19, ABCF1, ENSG00000228275, TTYH2, FKBP10, NUDT5, ENSG00000259316, CKLF, ATL3,
EXOSC1, ENSG00000243993, PPARGC1B, BRAP, SLC27A3, AL391645.1, RN7SL736P, RAB11FIP4, RPA3, RNU7-71P, ZNF536, EEF1AKMT1, ENSG00000233405, PCNA, AL357078.1, RNU6ATAC38P, KPNA4, SLC38A2-AS1, CDH2, ETV2, SNX19, SMARCAD1-DT, CNOT3, B4GALNT4, RPRM,
HBP1, ENSG00000274732, RPL36AL, TDRD7, KLHL36, ENSG00000271784, FHL2, MTRFR, RHOB, SFMBT1, ENSG00000267173, NEURL2, PPIL3, NBAS, LINC01562, NAP1L3, ENSG00000240429, EMC4, ZBBX, AC004870.4, AC084125.1, LINC00871, VPS35L, AC096920.1, DNAAF5,
STK3, CENPB, SMTN, ATP11A, RNF122, ENSG00000264714, CRNKL1, ENSG00000277108, BAHD1, IZUMO4, AC090360.1, C3orf62, RAI14, MORC2-AS1, CLN6, ENSG00000283472, SNRNP25, UMAD1, FNBP1L, U2SURP, ZNF782, LDHA, AL122010.1, RANBP3, ZNF441,
CDKL5, SNAP91, RNVU1-19, SNX4, ENSG00000248740, PRELP, PEX11A, ENSG00000273623, RUMY4, TLCD4, LRRC47, ENSG00000234773, ENSG00000228667, IDH3G, SMIM14-DT, CHD5, ENSG00000271002, ENSG00000230022, C19orf44, MAT1A, AL161938.1, FBXO44, SLC66A2, MIR1284, ENSG00000196295,
ENSG00000269961, ENSG00000273472, ZNRF3, SMAD7, BHLHE41, AC010319.3, RAC3, LINC03122, TXNL1, CBLN3, CEP76, SHISAL2B, RNU6-730P, PRCC, TMED4, SLC25A39, ENSG00000256594, ENSG00000258748, PTGFRN, HSPA14, LOC100996437, RC3H2, RBM33-DT, ASNSD1, C1orf220,
LOC101060067, ALAS1, CXCR4, IL10RA, LINC01890, ARHGEF19, ZNF852, SEMA3G, LINC02115, TMEM87B, HOXA11-AS, SEPHS2, EPG5, MRPS18C, OXTR, NPNT, CA2, ENSG00000274605, SLC25A6, SCARNA17, MT-TF, ELAVL2, ZFYVE27, IQCK, DDX41,
RUSC1-AS1, PCGEM1, AC027801.1, UTP4, CDK17, SCP2, AC104506.1, HSPA4L, ENSG00000226553, NUDT12, MRPS24, SCAMP2, SHISA5, ADPGK, SLC38A9, FCSK, TMEM44, COMMD9, TOE1, SLC1A1, ENSG00000250622, LOC105373757, LOC124904039, ZDBF2, AP1S3,
AC008115.3, GSTZ1, GBP2, ZNF664, FAM117B, PRANCR, MDH1B, CCNK, ZBED8, LINC01003, LOC105374235, SNX30-DT, SLC7A1, ZNF616, ENSG00000228956, CCSER2, VRK3, RMI2, MYCBP2, KCNQ2, GALNT2, TM7SF2, ZIC2, LRRC74B, FAM228B,
CHRM5, ADAMTS6, REL, FZD9, AJM1, PELI3, SNORA84, DPH6-DT, POLR2C, TTYH3, EXOG, PSMC2, AC004771.4, ORMDL2, AC027237.4, NDUFAF5, SRSF6, ENSG00000235957, PKHD1L1, ARPC4-TTLL3, CERS2, TTC33, RPL10, FOXO1, GOLGA2,
SPIRE2, ZNF823, AC092140.1, GRIK4, ERGIC1, AC013565.3, GPR157, PRRT1B, AC139149.1, KLF15, TRMT10A, CHURC1-FNTB, RBM38, UBE2O, KCP, TRIM68, DDX43, CAMTA2, PLXDC2, PRELID3B, ANK1, GNAI3, ERBB4, MTARC1, NKAIN1,
VPS13C, ENSG00000275294, PCBP4, HSD11B1L, BPNT1, PKD1, PHF13, DLAT, LRGUK, EIF4G2, SUN2, LOC124903031, CEP104, ENSG00000233854, RBM4, AKAP2, SOX6, AC016526.4, SPPL2A, B3GALNT2, IBA57-DT, ZNF444, ASCL1, PANX1, STIM2,
GNB1L, CFAP126, AC099684.3, CCDC146, CTDSP2, GOT2, TEAD1, ZNF214, MTAP, ZNF599, MAPRE1, AL355490.2, RYR2, ADAM12, GPAT3, SCAF11, PCOLCE2, IFITM1, PIP5K1C, POLE4, RASA1, ZBTB16, CYRIA, NOL3, ZC3HAV1L,
NECTIN1, PLS1, TTC39A, MCL1, ELOA-AS1, TMEM128, IFI6, IPO9-AS1, ROBO1, HBEGF, MSRB3, REPS2, TMX4, GNL3L, PRRG4, TMEM175, ENSG00000236591, SEPTIN9, CREM, NUMBL, LOC124908064, SH2B2, ACADS, PRKD3-DT, NRG1,
EPHB3, ENSG00000272679, AC242842.1, TMED7, ENSG00000265257, PFDN1, HSPA12A, FBXL9P, MYO10, MROH8, BICD1, PDF, AC008406.3, KAT14, UQCC4, NFATC1, POLE3, ANKRD40CL, TMEM101, KIF26A, ACTR2, LRRC24, WARS2, YJU2, ITGA7,
UCHL3, ENSG00000213204, ZNF510, LINC01133, RPS26P4, SEC14L2, LOC101927702, UBN2, PARP14, MOV10, AL590723.1, AC025162.2, SPNS1, PEX11B, LOC124901355, AL645941.3, PXYLP1, SRSF3, AC068205.2, PARPBP, EPN1, DLGAP2, GTF2E2, ZSWIM5, LACTB2-AS1,
GSK3B-DT, AL358472.4, KCNJ4, ABHD1, COA6-AS1, AC019254.1, TMEM115, SMARCD2, TTC5, AC129510.1, IVNS1ABP, AC127002.2, ENSG00000234775, HUWE1, GTF3C6, NOXO1, LOC124900275, ZFP91, SDHAF1, MIR4666B, SLC7A6, CRYAB, BATF2, RCBTB2, FAM20A,
S100A8, LYRM1, FAM135A, EZR-AS1, ENSG00000267228, PCDHGA3, FREM2, NEDD8, JOSD1, VRK2, RAB4A-AS1, BCL9L, GALNTL6, ZCCHC17, SLC25A26, KBTBD8, ENSG00000260249, MDGA1, ENSG00000257848, ULBP3, GADL1, LOC124902453, TSPAN12, NAGK, ENSG00000261717,
VIRMA-DT, KLRG1, ENSG00000278050, ZNF331, SCYL1, ASS1, C4orf54, ENSG00000226747, PIP5K1B, GOLGA2P5, SIM2, ENSG00000254762, NHLRC3, Z93930.2, BEND6, CLPP, COLCA1, ENSG00000256632, ICAM4-AS1, ATP6V0D1, NRARP, NCAPD2, LOC105372480, RANBP10, ENSG00000223508,
PDGFA-DT, BIRC2, DIS3L, SLC4A3, FAM89A, ENSG00000253379, ENSG00000251015, CD70, ENSG00000277112, ESAM, SECTM1, NAV1, LINC02507, FAM41C, LIN9, ENSG00000236816, ENSG00000276664, DENND11, ENSG00000254483, ZNF221, AC011481.1, AL365436.2, SORBS2, KRT18, PALM,
SCGB2A1, IKZF4, STK25, PEX5, LNCOC1, CASP2, IL12A, RTN2, NAALADL2, ENSG00000259700, ABTB3, ACYP2, CD8A, ZNF580, PARP3, CPTP, RALGAPA1P1, TIMM13, AC010761.5, RPL7P37, ZNF133, SNAI1, KIF23, FBXO6, RUVBL2,
PRAME-AS, USP11, OIP5-AS1, CDC25A, HACE1, LINC00896, ZNF843, INHA, ENSG00000249330, ENSG00000258691, DENND5B-AS1, ESS2, BCR, ENSG00000259288, ZFX-AS1, ALDH1L2, DDX19A-DT, RBL2, ENSG00000246898, NKIRAS1, ITPR1, C12orf60, AC017083.1, EDC3, AC068389.2,
LRP8, AC131971.1, CDC42SE2, RHBDL2, RNU7-25P, FBXO32, KLHL27, LOC124900267, RAB43, AC027335.1, HDAC5, AGO4, GLMN, A2M-AS1, HACD3, THOC7, AL603756.1, ENSG00000260018, GNG13, AL731684.1, IPMK, LOC124900193, RNF149, AC093677.2, UBE2E1,
ZNF436-AS1, FAM3C, CLIC4, HNRNPAB, ENSG00000269038, ENSG00000225727, CHPF, SOBP, VNN3P, BTC, ENSG00000257818, MXD1, RAB5B, PFN1, EZR, TCTN3, MPST, EBF3, KMT2A, AURKAIP1, KAZALD1, ENSG00000270188, PPM1H, LDAF1, IGFBP5,
ENSG00000267001, GABRA6, MALAT1, RNU6-925P, ZNF229, SNX12, SNX1, AP001172.2, PPP2R2D, ZRANB2-DT, RPF2, SLC60A1, SMAD9, TNFSF9, CEP78, USP24, SLC41A1, ATXN7L3-AS1, HS3ST5, STXBP2, HMGA2, CCT2, FBXL16, MIS18BP1, ENO3,
FICD, ENSG00000275630, RRN3, COBLL1, AC100778.2, ENSG00000249599, ACHE, AL589990.1, PCSK4, NPLOC4, CD63-AS1, TMEM168, GBA2, C15orf61, TSSK3, TRMT2B, ENSG00000260213, SUGT1P3, HERC1, AC106028.2, VSTM2L, RAD9B, DAP, WTAPP1, KCNN1,
ENSG00000239523, PPIB, RPL21P66, LIFR-AS1, ADCYAP1, USP7-AS1, ENSG00000273046, MAJIN, MRNIP-DT, SAXO1, ELFN2, ADH5, GPC2, DHTKD1, AC012557.2, ZNF680, RGMB-AS1, ENSG00000272195, LZTS3, MYL12A, PAX1, OVOL1-AS1, PARN, TTC24, BRCA1,
TOP1, TRIM52, AC131212.1, AC090527.3, DHCR24, GIT2, CENPN, TADA1, TVP23C-CDRT4, ARFGEF1, DTD2, AC133552.5, LOC105370921, LSS, NDUFA10, MTMR9LP, UBE2R2-AS1, SNAI3, NDUFV3, ENSG00000270419, SLC25A38, ENSG00000267280, TUBA4A, DDX51, DNAJA2,
PKNOX2-DT, ENSG00000215067, APIP, VPS26A, TGIF2-RAB5IF, RBM12, IL18R1, PLEKHH2, HDAC8, FSAF1, CEP95, ENSG00000233098, SLC3A2, ALG8, AFAP1, ENSG00000233352, NDUFA6-DT, CREBL2, LOC124900217, IWS1, DKKL1, FMR1-AS1, ENSG00000267191, FAM86DP, TPST1,
ENSG00000215838, CYFIP1, ANO10, PCLO, SMIM10L2B, UBA6-DT, RFT1, AARSD1, NACA, AC006111.1, ENSG00000236208, KCTD7, RNU6-914P, NDUFB2-AS1, PRKCQ-AS1, ENSG00000262481, PIDD1, ZNF189, IGHVIII-47-1, AL355472.2, NLRP14, ENSG00000248587, CBR3, CERS5, CAST,
EMC1, ZNF282, CCDC69, NT5C3A, GABRE, GORASP2, ENSG00000230428, EDF1, ZSCAN31, PIR, SWAP70, DCAF13, VAMP7, LINC02658, AC080013.3, NDUFB2, ZNF606-AS1, ATPAF1, ATP5PD, SLC7A8, SAT1, SLC25A14, FTL, TET2, AC108025.1,
ENSG00000263809, PBX2, KCNC3, NXN, ANKRD54, BATF3, SOCS5, KREMEN2, PITPNC1, CLCN6, MYO19, VGLL3, ATP2C1, SLC2A11, PIK3R5-DT, CDCA5, PTGFR, AC243965.2, UBE2J1, ENSG00000279591, GRB7, GABRB2, MARCHF7, SFXN2, APC2,
RMC1, ZAR1L, ENSG00000258101, TRAPPC12, ZNF114, MRPL36, MLPH, TIRAP-AS1, ENSG00000272663, SEC1P, RELL1, ENSG00000283233, IPO8P1, GSN, CEBPB, DPY19L2P1, ENSG00000278621, WNK2, SF3B5, FBXL7, H2BC21, FOCAD-AS1, SNAPIN, LARS2, TMEM203,
WAC, HSPA6, HTRA1, ENSG00000277502, JTB-DT, HADH, ZNF471, AC103769.1, BLTP3A, CASP7, PCGF5, ATL1, KCNJ10, CDC20-DT, ENSG00000271526, ENSG00000267422, TMTC3, LAMB2, SLC12A6, ZNF711, PLEKHA8, VPS33B, KIF3C, SHBG, HLA-Z,
PSMD7-DT, CERT1, RBBP4, GLUD1P3, SQOR, JRK, DNASE2B, MAGI3, ZNF681, CT75, WWC2, RAB40B, TMEM14B, FOXN2, KCNN2, LYPLAL1, SNORD35B, TRBV20-1, PSEN2, TRMT1L, TNK2, ENSG00000256825, ABL1, ENSG00000115239, ENSG00000267858,
HDGFL2, AKIP1, LOC102723838, TIMM9, TNFRSF1A, CAPRIN1, ATAD2, CFAP298, APOL6, AC124067.4, AP1AR, COA6, NOD2, PLEKHA8P1, RBBP5, TMEM184A, WNT9B, TRIM46, LGR4, RNA5SP89, NFIA, PFN2, PLD1, FHIP2B, ZFYVE26,
MIR6891, MRPS5, LINC02057, PCF11, ENSG00000250496, GINS3, AC010719.1, PPP6C, HDAC10, ZKSCAN8, TTTY15, VIPR2, AC022201.2, AC092807.3, TCAF1, HIGD2A, MTERF4, FBXL19-AS1, LINC00474, DPM3, SNORA41B, PRKX, KCTD10, CIRBP-AS1, ENSG00000270332,
ENTPD3-AS1, NCBP2AS2, BEND4, MARCHF6-DT, ARHGAP4, POLB, ATP8B3, LOC124904546, FBXO22, MIR3173, MTERF2, ENSG00000254583, METTL9, PA2G4, MIR122HG, AC022154.1, FJX1, ABCD2, LYRM9, SNU13, ARHGEF9, NPAS2, OSBPL5, AC096577.1, RCC1,
FAM234B, FAM149B1, TMEM183A, BTBD10, AMMECR1L, GPR199P, RCAN2, SELENOP, STYXL1, ZNF668, DDR2, RBM12B, HPSE, CALN1, ARG2, LINC00472, HMOX1, GJA3, THOP1, RNA5SP90, DRG2, ZBTB21, PPP1R14B-AS1, ARL5B, ZFAND6,
SYT7, NFXL1, CFAP418-AS1, MIR133A1HG, AC004492.1, ATG2A, POT1, TRAPPC10, LOC124904917, TAX1BP1, LPIN2, ENSG00000257155, ZDHHC6, RPA1, RNF220, AL031008.1, NMT1, CDK12, AC244453.3, ZSCAN23, MIR4727, EIF5A, ENSG00000251298, ZNF207, PODNL1,
ENSG00000239881, TP73, LINC01607, MON1A, ENSG00000215464, ENSG00000250448, GLS2, PCDHB15, PRKCH, AC093627.7, ENSG00000260285, CPEB3, ZNRF1, ATOH1, ENSG00000268230, DUSP9, RPTOR, SUGT1P4-STRA6LP, ENSG00000267852, FSCN1, KIAA0087, TCERG1L, ZNF595, CEP152, SH3TC1,
TRAJ30, DCTD, KCTD21-AS1, HSD17B7P2, ENSG00000212127, LOC107986277, EFHC1, SEMA6D, ENSG00000251151, APP, JMJD7-PLA2G4B, AC069148.1, ENSG00000268660, TRAPPC1, KNOP1, ADIPOR1, RPL23, ENSG00000279174, ENSG00000272752, SMYD2, ZNF416, AAMDC, WDR74, MIEF1, LOC105371083,
LINC02166, LOC124909376, FNTB, FMR1, ENSG00000268889, ENSG00000225850, PLXNB3, HILPDA, HS3ST4, TMEM64, IFI27L2, ST6GALNAC1, ZMYM1, ARFGEF1-DT, GFPT2, AGBL3, NETO2, COPG1, ENSG00000234620, AFF2, PFDN5, FGFR3, CATSPERD, SPPL2B, EPM2A,
ARHGAP31-AS1, TIPIN, UNKL, MTHFS, RNU4-2, SGSH, EVC, COTL1, NFYB, NEK3, GET1, ENSG00000259595, EPS8L2, MSANTD4, TRIM41, ENSG00000244879, BCAS2, RC3H1, PTPRE, ANAPC1, ENSG00000248693, MED16, MTSS1, DESI2, MTHFD1,
SEC62, VPS53, CFAP210, YBX1, MCM4, KCNK10, RASSF8, CDR2-DT, AC036214.2, NVL, AC118553.1, DNM1, ZMAT5, DNAH2, AC108142.1, AP005329.3, CKS2, BCL7C, PRR5, SNHG16, CTSC, ENSG00000162840, ARHGAP23, CDC42BPB, PSMD12,
FABP5P3, AL158835.2, RXRB, UBE2V1, TBC1D8-AS1, DUSP23, PCNT, YY1, ANKRD11-AS2, JUP, POLR1H, NME1-NME2, SLC52A3, MIF4GD, MPHOSPH8, FLCN, ENSG00000277830, LINC02473, ETNK1, LOC124903398, DDX3X, EHF, DDX11-AS1, ENOX1, WDR33,
VILL, ENSG00000223635, ATF6-DT, ITGB1, NANOS1, ENSG00000259827, RALGDS, UBR3, CBX1, ENSG00000229155, LHX2, SDCBP2, OSBPL3, PPEF1, TUT4, IL1RAPL1, PCYT2, KLHL9, LINC02572, TNFAIP8, DPF1, SETD9, LSM12, AP1S2, CCDC14,
ARMCX5, ILF2, RNF115, ANKMY2, ENSG00000246560, DDX56, TRPM4, ENSG00000245694, TDRD10, DMC1, TMEM109-DT, AC011462.3, ZNF772, SKA2, LINC01128, PLCD1, MPV17L2, DYNC2I2, NINJ1, TPRKB, SEC11C, TRIM71, GFER, FAM184A, SAMD10,
NIT1, RREB1, VCL, ABITRAM, ZNF554, POLR2F-AS1, GLRA3, FBXL8, ANKS1A, H2BC11, NDFIP1, SLC4A7, MDH1, RRAS, ARHGEF26-AS1, OVCA2, CEP89, POMGNT1, SSBP4, TMEM169, AP005432.2, GAD1, BICRAL, TMEM158, TM2D3,
PRKRA, ENSG00000256591, ZNF805, PEX6, S100A13, ARL4D, FAM86B2, ENSG00000227766, ARSD, ENSG00000259088, MERTK, ENSG00000283635, IGHMBP2, OXLD1, C3orf85, AL122023.1, RPL5P6, ARF1, CMTM7, AC061961.1, DPAGT1, AC090409.2, ENSG00000228288, PCDH7, DGKH,
ABCC6P2, PLAAT3, UNC80, RPS3AP6, AKR7A2, ENSG00000262420, FNDC5, SIRT2, ENSG00000250099, JAKMIP2, CABLES2, JOSD2, PRMT6, MCRS1, VWDE, GGPS1, MYH9, NHERF2, FAHD2B, YPEL1, ENSG00000255136, ULK4, RNF216P1, TXNIP, FBXO45,
USP47, RAB18, NDST4, ALCAM, EIF4B, IFIT5, LOC124904522, ENSG00000259053, RNU6-497P, TSPAN5, ABRAXAS1, BRAT1, UNC5C, ZNF609, CLDN12, DHRS12, MIR6853, SGSM1, TEX264, GRAP2, HECTD2, IVD, MMADHC-DT, LOC101930100, PCDHB3,
EXPH5, NEUROG2-AS1, ENSG00000255145, GARIN5A, ENSG00000266527, PROSER2, ENSG00000274934, USP6NL, ENSG00000283000, MIR4479, DCP1B, AC020765.2, SH3KBP1, ENSG00000267658, EPM2AIP1, TNFAIP3, PAM16, ODF2L, RAB23, ID2-AS1, ZNF578, ENSG00000276087, ENSG00000270876, MOCS3, BACE2,
UBE2T, NXPH2, ENSG00000250411, KCTD12, CXCL8, ITGB4, RFXANK, MAGEA6, NDNF, RNF20, ENSG00000272407, WDFY3-AS2, MTG1, STIP1, SLC25A5, METTL22, PARS2, ENSG00000279971, RAD17, MRPL53, FAM227B, WASHC3, ZNF816-ZNF321P, HAGLR, ENSG00000260851,
SLC71A1, RBM15, KCNG3, DDAH2, MIR4530, DIMT1, FLNC-AS1, GON4L, RNU5A-1, NBDY, ENSG00000255159, ANGPTL4, SNTB1, CNP, INPP5E, RANBP3-DT, LINC03133, VSTM2A, ENSG00000281641, BX323046.1, TMEM121B, FZD5, AP001208.1, ZNF396, THOC6,
ENSG00000253695, NELFCD, CCDC125, AL390866.1, HYCC2, LOC401442, ESYT3, MX1, DSP, PIGX, CFAP119, PCGF3, MTMR14, YBEY, POLL, CYP26B1, LINC01843, VKORC1, SLC16A2, ZNF136, ENSG00000253582, MON1B, ECH1, BCL2L2, SBNO2,
AL135786.2, KLF16, STARD3NL, FNDC10, SPTBN1, KLC2, TEKT1, LINC01569, ENSG00000283201, FRAS1, ENSG00000224579, NRXN2, AP003501.1, DDX55, MKRN2, ANXA2, KBTBD6-DT, ENSG00000246982, SLC22A11, AMDHD1, BLVRB, ASCC2, CFAP69, STK26, RAET1L,
POLA1, Telomerase-vert, LYRM2, SYS1, PADI2, UBAP2L, PFDN6, LYPD3, YY1AP1, IGSF3, C8orf48, NUDT19, DEF8, SORCS2, ANKRD17, ECHDC1, AC008655.2, BLOC1S2, FAM170B-AS1, RNU6-881P, LINC01354, PDGFA, KITLG, PAIP2, IKBIP,
AC106052.1, ENSG00000205534, MTCL2, RPS24, LARP6, LRBA, TMEM14C, SAP30, HCN3, GNB1-DT, AC026458.2, ENSG00000283580, ENSG00000258754, ECSIT, TRBV6-6, SUPT6H, SPPL3, RMND1, ENSG00000279602, CDH15, ATP12A, KIAA1958, FERMT1, ENSG00000273154, YAF2,
MICAL1, SUGT1P1, LINC03143, BCHE, RNU6-1233P, PUM2, TTC9-DT, KRTAP10-7, CMTR1, ENSG00000168746, CEP15, ERF, KRT18P55, AC005696.1, ASB6, QRFP, LINC02722, NIPBL, LAMP1, SLC44A4, CAAP1, SFT2D1, SNRPF-DT, RAB13, ANO4,
ENSG00000283382, ZNF562, IL20RA, AC106795.3, CAMK2D, STAM-DT, MSN, DEGS2, AC026471.5, MAFG, ENSG00000272057, ENSG00000258175, ITGA9, SNORD51, MAPK4, NLGN1, EMC3, ELL3, TNRC6B, STON1, SMC1A, HOXB-AS1, ENSG00000252850, RGCC, NAA60,
CCDC177, HRH1, MOSMO, SPG21, AP004609.3, KLHL18, UPF3B, SMCO4, AGA, PIK3C2B, WWP1-AS1, ESPL1, ZNF837, BLM, PAG1, ARRDC3-AS1, RYR3, AL162591.2, ENSG00000226200, UBQLN2, LOC105369728, GUSBP1, VPS35, ANKRD23, AL391704.1,
BRWD3, ARHGAP33, DNAJC18, HTATSF1, ENSG00000229862, COASY, ENSG00000215158, COQ7-DT, MUC3A, LINC01089, AC231533.1, TNRC6A, COMMD2, IQUB, PPP2CA, LINC01409, LLGL1, TP53TG1, SPTB, AC132872.2, EXTL2, ZNF511, ARSK, PSORS1C1, HIST2H2BB,
MED14, ENSG00000258690, RALBP1, RPL35A, PHC1, ENSG00000269473, NPHS1, SPECC1L-ADORA2A, AUNIP, STARD9, AL008635.1, UBA2, LOC124903629, SAXO6, ZCCHC8, MRPL9, MIR4522, OSCP1, KCNQ4, EVI5L, COX17, RBBP8-AS1, SNORD25, TRIM45, SFTPA2,
AAAS, HDAC4, PRSS1, ZNF558, MMP7, ZNF830, TINAGL1, LINC01876, ALKBH4, ENSG00000264970, SOX12, TOP1MT, GPCPD1, VPS54, CWC15, SVIL, AC090206.1, TSLIG3C, MANF, ENSG00000273734, LDLRAD3, DUS2, LCN12, BSPRY, CYBC1,
GPM6A, HASPIN, MSC, PARP8, ENSG00000224441, MARS2, GNPNAT1, IL17RA, CISH, RAB9B, RPRML, RNF157, RPP14, RPL26L1, ENSG00000181135, ENSG00000283208, CPOX, AC007686.2, LPCAT2BP, EIF2S1, SLC35A2, UBE3B, SRRM5, MIR212, RNF222,
PDE3A, ENSG00000255663, MAP3K1, CLN5, ACKR2, DRC7, CBX6, PROSER2-AS1, ALDOC, SLC23A1, ID3, STARD13-AS, ACOT9, ZNF561-AS1, RIC1, LARP4B, ENSG00000198106, MAP9, NOTCH3, SYT12, TONSL, ARHGEF16, PAX9, CASP8AP2, SYTL4,
PDHB, SFR1, NEUROG2, KCNE4, ARIH2, JAM3, TIAM2, ENSG00000271888, CLDND1, RNF41, ADCY6, PGF, SLC36A4, SHLD2P1, LOC124900520, ZNF43, ODAM, YIF1A, TNFRSF1B, APBA1, HIF1A, CCDC120, SLCO1B3, ENSG00000279056, CDC42BPA,
MYO5A, UBB, ENSG00000251569, STAP2, FAM3A, GMFB, TBC1D9B, SNRPA, GALNT18-AS1, AL356108.1, ENSG00000223495, PIGZ, DYNC1LI2-DT, SNAPC3, ZFP90, CCDC150, ENSG00000272273, POC1B-GALNT4, IL6R-AS1, ENSG00000205622, PAPSS1, ZNF77, BNIPL, EAPP, LDLR
